intellectual developmental disorder, autosomal dominant 67
Homo sapiens, GenCC gene-disease validity submissions

Identifier: MONDO:0030964

Genes (1):
- GRIA1 (glutamate ionotropic receptor AMPA type subunit 1): moderate (autosomal dominant, Ambry Genetics); strong (autosomal dominant, Labcorp Genetics (formerly Invitae)) PMID:35675825; moderate (autosomal dominant, G2P) PMID:23033978 PMID:35675825
